Organism: Macaca mulatta
Source: Gene Ontology annotations
Aspect: biological process
Evidence codes: IEA electronic annotation

Genes annotated directly: involved in, IEA (4):
- NT5C1A (5'-nucleotidase, cytosolic IA)
- NT5C2 (5'-nucleotidase, cytosolic II)
- URAD (ureidoimidazoline (2-oxo-4-hydroxy-4-carboxy-5-) decarboxylase)
- XDH (xanthine dehydrogenase)

Further genes annotated to more specific terms (1):
- ALLC (allantoicase)

GO term: allantoin metabolic process
The chemical reactions and pathways involving allantoin, (2,5-dioxo-4-imidazolidinyl)urea, an intermediate or end product of purine catabolism.
Identifier: GO:0000255
Synonyms: allantoin metabolism
Parent terms: is a metabolic process
Child terms with annotated genes: allantoin catabolic process (1)
